positive regulation of growth rate
Gallus gallus, Gene Ontology annotations

Any process that increases the rate of growth of all or part of an organism.

Identifier: GO:0040010
Synonyms: up regulation of growth rate; up-regulation of growth rate; upregulation of growth rate
Parent terms: is a regulation of growth rate; is a positive regulation of growth
Aspect: biological process
Evidence codes: IEA electronic annotation

Genes annotated directly (1):
- RFTN1 (raftlin, lipid raft linker 1): involved in, IEA
